GO term: lipopolysaccharide-mediated signaling pathway
Species: Mus musculus
Database: Gene Ontology annotations
Description: The series of molecular signals initiated by the binding of a lipopolysaccharide (LPS) to a receptor on the surface of a target cell, and ending with the regulation of a downstream cellular process, e.g. transcription. Lipopolysaccharides are major components of the outer membrane of Gram-negative bacteria, making them prime targets for recognition by the immune system.
Identifier: GO:0031663
Synonyms: lipopolysaccharide-mediated signalling pathway; LPS-mediated signaling pathway
Parent terms: is a cell surface receptor signaling pathway; part of cellular response to lipopolysaccharide
Aspect: biological process
Evidence codes: IBA biological aspect of ancestor; IC inferred by curator; IDA direct assay; IEA electronic annotation; IGI genetic interaction; IMP mutant phenotype; ISO sequence orthology; ISS sequence or structural similarity

Genes annotated directly (35):
- Akt1 (Akt serine/threonine kinase 1): acts upstream of or within, IDA PMID:24740015
- Bcl10 (B cell leukemia/lymphoma 10): involved in, ISS; IEA; ISO
- Bpi (bactericidal permeablility increasing protein): involved in, IBA
- Cd6 (CD6 antigen): involved in, ISS; IBA; IEA; ISO
- Gsk3a (glycogen synthase kinase 3 alpha): involved in, IMP PMID:16537926; IEA
- Gsk3b (glycogen synthase kinase 3 beta): involved in, IMP PMID:16537926; IEA
- Irak1 (interleukin-1 receptor-associated kinase 1): acts upstream of or within, IDA (occurs in peritoneal macrophage) PMID:10549626; IDA (occurs in macrophage) PMID:12855817 | involved in, IBA; IEA; ISO
- Irak2 (interleukin-1 receptor-associated kinase 2): acts upstream of or within, IDA PMID:15082713 | involved in, IBA
- Irak3 (interleukin-1 receptor-associated kinase 3): involved in, IBA; IEA; ISO
- Irak4 (interleukin-1 receptor-associated kinase 4): involved in, IBA
- Irf3 (interferon regulatory factor 3): acts upstream of or within, IDA (occurs in macrophage) PMID:12855817; IDA (occurs in macrophage) PMID:12872135
- Jak2 (Janus kinase 2): involved in, IMP PMID:10600756; IMP PMID:11536325
- Lbp (lipopolysaccharide binding protein): involved in, IBA; IEA; ISO
- Ly96 (lymphocyte antigen 96): involved in, IMP PMID:24380872; ISO; IEA
- Lyn (Lyn proto-oncogene, Src family tyrosine kinase): involved in, IMP PMID:20385881
- Malt1 (MALT1 paracaspase): involved in, IDA PMID:16831874
- Mapk1 (mitogen-activated protein kinase 1): acts upstream of or within, IDA (occurs in macrophage) PMID:12872135
- Mapk14 (mitogen-activated protein kinase 14): acts upstream of or within, IDA (occurs in macrophage) PMID:12872135
- Mapk3 (mitogen-activated protein kinase 3): acts upstream of or within, IDA (occurs in macrophage) PMID:12872135
- Mtdh (metadherin): involved in, IEA; ISO
- Myd88 (myeloid differentiation primary response gene 88): acts upstream of or within, IMP (occurs in fibroblast) PMID:12855817 | involved in, ISO; IEA
- Nfkbia (nuclear factor of kappa light polypeptide gene enhancer in B cells inhibitor, alpha): acts upstream of or within, IDA (occurs in macrophage) PMID:12872135; IDA (occurs in macrophage) PMID:18261938
- Nos3 (nitric oxide synthase 3, endothelial cell): acts upstream of or within, IMP PMID:15647265
- Nr2c2 (nuclear receptor subfamily 2, group C, member 2): acts upstream of or within, IMP PMID:9851930
- Plcg2 (phospholipase C, gamma 2): involved in, IEA; ISO
- Prkce (protein kinase C, epsilon): acts upstream of or within, IMP PMID:11696589 | involved in, IMP PMID:16757566
- Pxn (paxillin): involved in, IMP PMID:16537926
- Ripk2 (receptor (TNFRSF)-interacting serine-threonine kinase 2): acts upstream of or within, IMP (occurs in macrophage) PMID:11894098
- Spi1 (Spi-1 proto-oncogene): involved in, IMP (occurs in bone marrow macrophage; occurs in myeloid dendritic cell) PMID:30718772
- Stat1 (signal transducer and activator of transcription 1): acts upstream of or within, IDA (occurs in macrophage) PMID:12872135
- Ticam1 (TIR domain containing adaptor molecule 1): acts upstream of or within, IMP (occurs in fibroblast) PMID:12855817; IMP (occurs in macrophage) PMID:12872135
- Tifab (TRAF-interacting protein with forkhead-associated domain, family member B): acts upstream of or within, IGI with Traf6 PMID:26458771; IMP PMID:26458771
- Tlr4 (toll-like receptor 4): acts upstream of or within, IGI with Cd180 (occurs in B cell) PMID:10880523; IGI with Ly86 (occurs in B cell) PMID:10880523; IGI with Ly96 (occurs in B cell) PMID:10880523; ISO PMID:10880523 | involved in, IDA PMID:28098138; ISO
- Traf6 (TNF receptor-associated factor 6): acts upstream of or within, IGI with Tifab PMID:26458771; IMP PMID:26458771 | involved in, IBA
- Trem2 (triggering receptor expressed on myeloid cells 2): involved in, IC PMID:12847223

Genes annotated directly: involved in, ISO (5):
Il1b, Ptpn22, Rela, Serpine1, Tnf

Genes annotated directly: involved in, IEA (7):
- Cd180 (CD180 antigen)
- Tlr1 (toll-like receptor 1)
- Scarb1 (scavenger receptor class B, member 1)
- Tlr2 (toll-like receptor 2)
- Ptafr (platelet-activating factor receptor)
- Tlr6 (toll-like receptor 6)
- Cd14 (CD14 antigen)

Shown not to apply (1):
- Tlr4 : acts upstream of or within, ISO PMID:10880523
